Organism: Homo sapiens
Source: ChEA3 tissue library, retina
Content: genes co-expressed with the factor in samples of this tissue

Co-expressed genes (300):
TCF21, ACTG2, RP11-15D14.2, GALNT5, RP11-503I22.2, RP4-682E18.1, FAM180A, CHRM2, CD248, ALDH1L2, LPAR3, FOXF1, RP13-461N9.2, RP11-506K19.2, MRGPRF, TNFRSF11B, COL6A3, HBD, ANO4, ANPEP, TRHDE, OR51C4P, TBXAS1, EMILIN1, PTGS1,
OR51A6P, HGF, MMP1, CCDC178, TEK, TEX29, S1PR2, PDE5A, CLEC11A, GRAPL, GPR20, SNAI2, CAVIN2, CPED1, CDK15, KISS1, PAMR1, BDKRB1, RP11-100E13.3, RP11-100G15.10, NCAPGP1, TMEM119, ANGPT1, RP11-256K9.1, AC108938.5,
PRRX2, ASS1P9, ADAMTS2, MASP1, PDGFRA, COL1A2, OR51A8P, IL7R, RPS3AP32, CASS4, MT1L, TRPA1, RP11-404P21.9, PTGER2, PCOLCE, OR51H2P, CAVIN3, TRPV2, HOXB5, MTNR1B, TBX3, SLC25A5P9, COL6A2, DNAH5, OR51L1,
RP11-93H10.1, TRIM55, RNASE8, RAC2, MTND1P6, AC010091.1, AP000275.64, DIRC1, BDKRB2, IL16, RP11-638L3.2, APOC4, HOXA4, SPATA31F1, ELF5, GPR55, GAPDHP47, RP11-417N10.5, SETP12, PRB3, H3P38, RP11-321E2.5, RBMY1A1, RP11-492C2.1, RP11-173M1.3,
C22orf42, GLYCAM1, VN1R68P, REG1CP, MOV10L1, VN2R9P, FBXO39, OR2T11, OR5BD1P, OR2N1P, LTBP1, PRAMEF14, LINC02914, SPATA31E3P, KRT2, IL36RN, SCGB1D4, MTCO3P29, PANX3, CTD-3020H12.3, RP5-1068H6.1, OR56A4, GS1-590J6.2, RP11-332P22.2, ERICH4,
C9, OR10D4P, CTD-2008O4.1, RP11-506B6.5, KIR2DS4, RP11-1360M22.10, KRTAP16-1, KCNA10, MTCO3P18, SIGLEC31P, CHIAP1, LACRT, OR51A3P, TRAV12-2, RFPL3, CTD-2343P13.1, PRAMEF8, CTD-2355J17.2, USP18, OR1M1, RP11-536C10.20, CST5, CYP4F2, MTCYBP15, TMEM174,
AF238380.8, ELL2P4, CST11, AC069513.1, MTCO2P6, WASF5P, FRG2DP, AK6P2, AC005255.6, OR10C1, OR5M6P, PAGE2, RP11-564H18.1, OR4A50P, OR4X2, RP11-593F5.1, OR4A17P, RP11-285M22.2, RPL29P2, OR2AP1, CTD-2060F24.1, MTCO3P20, CDY19P, RP4-799G3.2, RBMY1F,
OR7A11P, IGHV3-76, RP11-158D2.1, CDY12P, CDY13P, KIR2DL2, MTND5P17, IGHV3-38, PRAMEF10, MAGEA1, RBPJP7, AC073465.2, RP11-960H2.2, BTF3L4P4, OR4K12P, USP17L23, KRTAP20-3, IL25, RP11-719L21.1, KRTAP23-1, MUCL1, OR7E8P, OR11M1P, RP11-419M24.2, TOMM22P3,
EEF1DP6, TAS2R62P, RP11-93B21.1, RP11-324J13.3, OR11I1P, IGLV3-17, IGHV3-79, AC006335.10, RP11-740C1.2, OR11H5P, OR2J2, ABC7-481722F1.1, RP11-415D17.1, RP11-137P24.5, HSFY1P1, OR2V1, CTD-3187F8.15, RP11-182E14.1, ACE3P, OR5B21, OR1S1, COX6B1P7, IGHVII-53-1, IGHVIII-67-4, PRAMEF29P,
RP11-556I14.3, MTHFD2P4, RP11-646E18.3, PABPC1P9, RP1-43O17.2, EDDM3B, DPPA3P2, KRT73, CTA-369K23.1, AC004866.3, MORC1, OR10D5P, RP11-529I21.2, RP11-6B19.3, SULT6B1, RP11-397D21.1, IGLV3-16, RP1-269O5.3, RPL23P10, GRXCR2, KRT77, GAPDHP17, HCG19P, DDX53, CRP,
RP11-51L5.1, AC144838.2, KRTAP13-2, AC006548.26, RP3-468B3.4, OR10R2, GALNT6, OR2H1, AC013403.13, DEFB106A, OR5AK2, OR5W1P, KCNJ1, FAM166AP7, OR7A3P, MAPK6P2, LLNLF-191E4.2, RP11-17E15.1, CCR2, CDY22P, RP5-1059H15.1, OR7A15P, CCDC68, RP11-1006G14.5, PRAMEF15,
OR56A7P, OR5AP2, SIGLEC20P, MAGEB16, OR14I1, OR5AP1P, ZYXP1, ATP5MC1P7, CAPNS1P1, FADS2B, RP11-428G5.4, RP11-796L2.1, SCGB1D1, RP11-96K14.1, FRG2HP, C11orf52, UBE2Q2P8, OR7G3, MRPL57P6, DCSTAMP, MRPS33P3, TP53TG3, PRM1, RPTN, AQP8

Transcription factor: RFX8 (regulatory factor X8)
